NFE2L2
Homo sapiens, miEAA, TransmiR Transcription factors precursor

microRNAs (176):
hsa-mir-12136, hsa-mir-598, hsa-mir-3614, hsa-mir-4733, hsa-mir-23a, hsa-mir-4435-1, hsa-mir-4479, hsa-mir-3178, hsa-mir-619, hsa-mir-6090, hsa-mir-100, hsa-mir-29a, hsa-mir-4530, hsa-mir-6843, hsa-mir-1281, hsa-mir-6866, hsa-let-7a-2, hsa-mir-4517, hsa-mir-7114, hsa-mir-4710, hsa-mir-4804, hsa-mir-9898, hsa-mir-5585, hsa-mir-3183, hsa-mir-6782,
hsa-mir-636, hsa-mir-548u, hsa-mir-6796, hsa-mir-200c, hsa-mir-877, hsa-mir-942, hsa-mir-3165, hsa-mir-1227, hsa-mir-3926-1, hsa-mir-4721, hsa-mir-4676, hsa-mir-2355, hsa-mir-1225, hsa-mir-4485, hsa-mir-6516, hsa-mir-4435-2, hsa-mir-216a, hsa-mir-6786, hsa-mir-616, hsa-mir-1237, hsa-mir-140, hsa-mir-647, hsa-mir-937, hsa-mir-6831, hsa-mir-6775,
hsa-mir-29c, hsa-mir-3660, hsa-mir-6850, hsa-mir-4439, hsa-mir-7112, hsa-mir-6772, hsa-mir-497, hsa-mir-12122, hsa-mir-1207, hsa-mir-195, hsa-mir-548aq, hsa-mir-3909, hsa-let-7g, hsa-mir-6773, hsa-mir-6789, hsa-mir-6807, hsa-mir-10526, hsa-mir-6515, hsa-mir-3926-2, hsa-mir-614, hsa-mir-6766, hsa-mir-5047, hsa-mir-548s, hsa-mir-7849, hsa-mir-1181,
hsa-mir-4310, hsa-mir-592, hsa-mir-6840, hsa-mir-3064, hsa-mir-612, hsa-mir-593, hsa-mir-6853, hsa-mir-3133, hsa-mir-548at, hsa-mir-6750, hsa-mir-32, hsa-mir-3188, hsa-mir-3650, hsa-mir-29b-1, hsa-mir-146a, hsa-mir-4750, hsa-mir-617, hsa-mir-155, hsa-mir-7845, hsa-mir-3191, hsa-mir-6748, hsa-mir-22, hsa-mir-4728, hsa-mir-125b-1, hsa-mir-21,
hsa-mir-6823, hsa-mir-5684, hsa-mir-8085, hsa-mir-6510, hsa-mir-6783, hsa-mir-1972-2, hsa-mir-93, hsa-mir-365a, hsa-mir-1972-1, hsa-mir-339, hsa-mir-558, hsa-mir-1243, hsa-mir-6889, hsa-mir-637, hsa-mir-5088, hsa-mir-1303, hsa-mir-6511b-1, hsa-mir-4470, hsa-mir-874, hsa-mir-3180-5, hsa-mir-4793, hsa-mir-4761, hsa-mir-193b, hsa-mir-106b, hsa-mir-181c,
hsa-mir-3174, hsa-mir-4440, hsa-mir-7113, hsa-mir-3190, hsa-mir-212, hsa-mir-7850, hsa-mir-6838, hsa-mir-5010, hsa-mir-126, hsa-mir-4691, hsa-mir-1226, hsa-mir-661, hsa-mir-6848, hsa-mir-103a-1, hsa-mir-8082, hsa-mir-5191, hsa-mir-29b-2, hsa-mir-6892, hsa-mir-4651, hsa-mir-583, hsa-mir-25, hsa-mir-24-2, hsa-mir-12119, hsa-mir-6749, hsa-mir-550a-1,
hsa-mir-132, hsa-mir-3130-2, hsa-mir-1236, hsa-mir-5004, hsa-mir-4748, hsa-mir-4690, hsa-mir-6759, hsa-mir-4738, hsa-mir-214, hsa-mir-568, hsa-mir-6529, hsa-mir-3194, hsa-mir-6852, hsa-mir-6832, hsa-mir-6738, hsa-mir-4496, hsa-mir-197, hsa-mir-4489, hsa-mir-125b-2, hsa-mir-206, hsa-mir-1914, hsa-mir-7974, hsa-mir-6776, hsa-mir-4657, hsa-mir-27a,
hsa-mir-4257
